cholesterol biosynthetic process via desmosterol
Homo sapiens, miEAA, miRPathDB GO Biological process mature

microRNAs (1):
hsa-miR-7156-3p
